# decreased trabecular bone mass

Organism: Mus musculus (genes given as human orthologs)
Source: Harmonizome dataset MPO Gene-Phenotype Associations
Set type: phenotype
Association: gene-phenotype associations from phenotyping studies of knockout mice
Measurement: association by various assays depending on phenotype

reduced total amount of trabecular bone tissue contained in the skeleton (Mammalian Phenotype Ontology, MP_0010873)

Genes (12):
TNFRSF11B, LRP5, NFIX, CD40LG, ITGB2, CTHRC1, CD40, MGP, IL10, CNOT3, PKD1, NLRP3

Link: http://www.informatics.jax.org/searches/Phat.cgi?id=MP:0010873
